GO term: Golgi cis cisterna membrane
Species: Schizosaccharomyces pombe
Database: Gene Ontology annotations
Description: The lipid bilayer surrounding any of the thin, flattened compartments that form the cis portion of the Golgi complex.
Identifier: GO:1990674
Synonyms: cis-Golgi cisterna membrane; Golgi apparatus cis cisterna membrane
Parent terms: is a Golgi cisterna membrane; part of Golgi cis cisterna
Aspect: cellular component
Evidence codes: IBA biological aspect of ancestor

Genes annotated directly (1):
- cis4 (Golgi zinc importer, CDF family, Cis4): is active in, IBA
